Gene list: Pre-renal acute kidney injury
Species: Homo sapiens
Database: Enrichr library DisGeNET
Set type: genes associated with a disease
Resource: https://www.disgenet.org

Genes (34):
LCN2 CYBA HMOX1 HPRT1 NR1I2 MB IGF1 IL17A CFH KCNJ11 MIOX PNPLA2 BCL2 HIF1A SLC2A9 HGF BCL2L1 HYOU1 CAT DECR1 BMP7 PPARA STX2 MBL2 MMP2
SOD1 PPARG IL6 GPX4 SOSTDC1 SLC2A6 EDN1 IGF1R ADAMTS13
